# carboxylic acid transmembrane transport

Organism: Danio rerio
Source: Gene Ontology annotations
Aspect: biological process
Evidence codes: IBA biological aspect of ancestor; IEA electronic annotation

The process in which carboxylic acid is transported across a membrane.

Genes annotated directly (3):
- slc5a12 (solute carrier family 5 member 12): involved in, IEA
- slc16a4 (solute carrier family 16 member 4): involved in, IBA
- slc6a15 (solute carrier family 6 member 15): involved in, IEA

Further genes annotated to more specific terms (69):
- abcd1 (ATP binding cassette subfamily D member 1)
- abcd4 (ATP binding cassette subfamily D member 4)
- lrrc8ab (leucine rich repeat containing 8 VRAC subunit Ab)
- lrrc8c (leucine rich repeat containing 8 VRAC subunit C)
- lrrc8da (leucine rich repeat containing 8 VRAC subunit Da)
- mfsd12a (major facilitator superfamily domain containing 12a)
- mpc1 (mitochondrial pyruvate carrier 1)
- mpc2a (mitochondrial pyruvate carrier 2a)
- si:ch1073-513e17.1 (si:ch1073-513e17.1)
- si:ch211-283g2.1 (si:ch211-283g2.1)
- si:ch73-352p4.8 (si:ch73-352p4.8)
- si:dkey-202g17.3 (si:dkey-202g17.3)
- si:dkeyp-120h9.1 (si:dkeyp-120h9.1)
- si:zfos-323e3.4 (si:zfos-323e3.4)
- slc13a5a (solute carrier family 13 member 5a)
- slc15a4 (solute carrier family 15 member 4)
- slc16a12b (solute carrier family 16 member 12b)
- slc16a3a (solute carrier family 16 member 3a)
- slc17a5 (solute carrier family 17 member 5)
- slc17a6a (solute carrier family 17 member 6a)
- slc17a6b (solute carrier family 17 member 6b)
- slc17a7b (solute carrier family 17 member 7b)
- slc17a8 (solute carrier family 17 member 8)
- slc1a2b (solute carrier family 1 member 2b)
- slc1a4 (solute carrier family 1 member 4)
- slc1a6 (solute carrier family 1 member 6)
- slc1a8a (solute carrier family 1 member 8a)
- slc1a8b (solute carrier family 1 member 8b)
- slc1a9 (solute carrier family 1 member 9)
- slc23a1 (solute carrier family 23 member 1)
- slc23a2 (solute carrier family 23 member 2)
- slc25a10a (solute carrier family 25 member 10a)
- slc25a15b (solute carrier family 25 member 15b)
- slc25a1a (solute carrier family 25 member 1a)
- slc25a1b (slc25a1 solute carrier family 25 member 1b)
- slc25a22a (solute carrier family 25 member 22a)
- slc25a22b (solute carrier family 25 member 22b)
- slc25a26 (solute carrier family 25 member 26)
- slc25a29 (solute carrier family 25 member 29)
- slc25a35 (solute carrier family 25 member 35)
- slc25a38a (solute carrier family 25 member 38a)
- slc25a38b (solute carrier family 25 member 38b)
- slc35d1b (solute carrier family 35 member D1b)
- slc38a11 (solute carrier family 38 member 11)
- slc38a2 (solute carrier family 38 member 2)
- slc38a4 (solute carrier family 38 member 4)
- slc38a5a (solute carrier family 38 member 5a)
- slc38a8a (solute carrier family 38 member 8a)
- slc38a9 (solute carrier family 38 member 9)
- slc3a2a (solute carrier family 3 member 2a)
- slc43a1a (solute carrier family 43 member 1a)
- slc5a6a (solute carrier family 5 member 6a)
- slc5a8l (solute carrier family 5 member 8, like)
- slc66a1 (solute carrier family 66 member 1)
- slc6a14 (solute carrier family 6 member 14)
- slc7a10a (solute carrier family 7 member 10a)
- slc7a10b (solute carrier family 7 member 10b)
- slc7a11 (solute carrier family 7 member 11)
- slc7a1a (solute carrier family 7 member 1a)
- slc7a2 (solute carrier family 7 member 2)
- slc7a3a (solute carrier family 7 member 3a)
- slc7a3b (solute carrier family 7 member 3b)
- slc7a5 (solute carrier family 7 member 5)
- slc7a6 (solute carrier family 7 member 6)
- slc7a8a (solute carrier family 7 member 8a)
- slc7a8b (solute carrier family 7 member 8b)
- slc7a9 (solute carrier family 7 member 9)
- tmem44 (transmembrane protein 44)
- ttyh3b (tweety family member 3b)

Identifier: GO:1905039
Parent terms: is a carboxylic acid transport; is a transmembrane transport
Child terms with annotated genes: uronic acid transmembrane transport (2); UDP-glucuronate transmembrane transport (1); aspartate transmembrane transport (7); creatine transmembrane transport (1); L-ascorbic acid transmembrane transport (2); pantothenate transmembrane transport (1); proline transmembrane transport (1); tricarboxylic acid transmembrane transport (2); lactate transmembrane transport (1); D-alanine transmembrane transport (2); D-serine transmembrane transport (2); succinate transmembrane transport (4); malate transmembrane transport (1); phosphoenolpyruvate transmembrane transport (1); serine import across plasma membrane (1); pyruvate transmembrane transport (2); fatty acid transmembrane transport (3); oxaloacetate(2-) transmembrane transport (1); L-alpha-amino acid transmembrane transport (43); glycine import across plasma membrane (2); glycine import into mitochondrion (2)
